Organism: Homo sapiens
Source: Rat Genome Database disease ontology annotations
Evidence codes: IAGP association of genotype and phenotype

Genes annotated directly (2):
- WASHC5 (WASH complex subunit 5): IAGP from ClinVar PMID:24065355
- AP4B1 (adaptor related protein complex 4 subunit beta 1): IAGP from ClinVar; IAGP from OMIM; IAGP from ClinVar PMID:17576681; 5 more

Disease: hereditary spastic paraplegia 47
A hereditary spastic paraplegia that has material basis in mutation in the AP4B1 gene on chromosome 1p13.
Identifier: DOID:0110799
Synonyms: AP4-RELATED INTELLECTUAL DISABILITY AND SPASTIC PARAPLEGIA; autosomal recessive spastic paraplegia 47; CPSQ5; spastic quadriplegic cerebral palsy 5; SPG47
Parent terms: is a autosomal recessive disease; is a spastic quadriplegic cerebral palsy; is a hereditary spastic paraplegia
